Organism: Homo sapiens
Source: DisGeNET, all sources
Class: Sign or Symptom

Score below 0.1, mostly text-mined (27):
- KIT (KIT proto-oncogene, receptor tyrosine kinase)
- KITLG (KIT ligand)
- ALB (albumin)
- BRCA1 (BRCA1 DNA repair associated)
- CTAA1 (cataract, anterior polar 1)
- EDNRB (endothelin receptor type B)
- GH1 (growth hormone 1)
- HSD11B1 (hydroxysteroid 11-beta dehydrogenase 1)
- IGF1 (insulin like growth factor 1)
- LNPEP (leucyl and cystinyl aminopeptidase)
- MITF (melanocyte inducing transcription factor)
- NTRK1 (neurotrophic receptor tyrosine kinase 1)
- PAX3 (paired box 3)
- SERPINB6 (serpin family B member 6)
- PTPN1 (protein tyrosine phosphatase non-receptor type 1)
- SOX10 (SRY-box transcription factor 10)
- STAT5A (signal transducer and activator of transcription 5A)
- UBE3A (ubiquitin protein ligase E3A)
- HACD1 (3-hydroxyacyl-CoA dehydratase 1)
- CAP1 (cyclase associated actin cytoskeleton regulatory protein 1)
- SORBS1 (sorbin and SH3 domain containing 1)
- SDS (serine dehydratase)
- WDHD1 (WD repeat and HMG-box DNA binding protein 1)
- BRD4 (bromodomain containing 4)
- ADAMTS20 (ADAM metallopeptidase with thrombospondin type 1 motif 20)
- B3GLCT (beta 3-glucosyltransferase)
- STING1 (stimulator of interferon response cGAMP interactor 1)

Disease: Menstrual spotting
UMLS: C0312414
